Organism: Mus musculus
Source: miEAA, GO Annotations indirect mature

microRNAs (30):
- mmu-miR-384-3p
- mmu-miR-3085-3p
- mmu-miR-3072-3p
- mmu-miR-3076-3p
- mmu-miR-421-3p
- mmu-miR-465b-5p
- mmu-miR-362-3p
- mmu-miR-329-3p
- mmu-miR-301b-3p
- mmu-miR-129-1-3p
- mmu-miR-3066-5p
- mmu-miR-465a-5p
- mmu-miR-27a-3p
- mmu-miR-324-5p
- mmu-miR-466i-3p
- mmu-miR-129-5p
- mmu-miR-465c-5p
- mmu-miR-3470b
- mmu-miR-1896
- mmu-miR-3473d
- mmu-miR-466g
- mmu-miR-129-2-3p
- mmu-miR-590-3p
- mmu-miR-27b-3p
- mmu-miR-146a-5p
- mmu-miR-434-3p
- mmu-miR-3064-5p
- mmu-miR-3087-3p
- mmu-miR-453
- mmu-miR-674-5p

microRNA set: negative regulation of SMAD protein signal transduction (GO:0060392)
